Organism: Rattus norvegicus
Source: Rat Genome Database disease ontology annotations
Evidence codes: ISO sequence orthology

Genes annotated directly (51):
- Ogt (O-linked N-acetylglucosamine (GlcNAc) transferase): ISO from ClinVar PMID:25741868
- Efnb1 (ephrin B1): ISO from ClinVar PMID:15124102
- Tuba1b (tubulin, alpha 1B): ISO from ClinVar PMID:25741868
- Axin2 (axin 2): ISO from ClinVar PMID:25741868
- Ep300 (EP300 lysine acetyltransferase): ISO from ClinVar PMID:25741868
- Mmachc (metabolism of cobalamin associated C): ISO from ClinVar PMID:16311595
- Kat6a (lysine acetyltransferase 6A): ISO from ClinVar PMID:25741868
- Chd4 (chromodomain helicase DNA binding protein 4): ISO from ClinVar PMID:25741868
- Nfix (nuclear factor I X): ISO from ClinVar PMID:25741868
- Kif1a (kinesin family member 1A): ISO from ClinVar PMID:25741868
- Col9a3 (collagen type IX alpha 3 chain): ISO from ClinVar PMID:28492532
- Nbas (NBAS subunit of NRZ tethering complex): ISO from ClinVar PMID:25741868
- Trit1 (tRNA isopentenyltransferase 1): ISO from ClinVar PMID:25741868
- Kansl1 (KAT8 regulatory NSL complex subunit 1): ISO from ClinVar PMID:22544363
- Alpl (alkaline phosphatase, biomineralization associated): ISO from ClinVar PMID:25741868
- Grin2b (glutamate ionotropic receptor NMDA type subunit 2B): ISO from ClinVar PMID:25741868
- Twist1 (twist family bHLH transcription factor 1): ISO from ClinVar PMID:10649491
- Dmd (dystrophin): ISO from ClinVar PMID:10909857
- Trrap (transformation/transcription domain-associated protein): ISO from ClinVar PMID:28492532
- Huwe1 (HECT, UBA and WWE domain containing E3 ubiquitin protein ligase 1): ISO from ClinVar PMID:25741868
- Ankrd11 (ankyrin repeat domain 11): ISO from ClinVar PMID:21782149
- Leo1 (LEO1 component of Paf1/RNA polymerase II complex): ISO from ClinVar PMID:25741868
- Ctnna1 (catenin alpha 1): ISO from ClinVar PMID:31292255
- Gli2 (GLI family zinc finger 2): ISO from ClinVar PMID:31292255
- Hapln2 (hyaluronan and proteoglycan link protein 2): ISO from ClinVar PMID:25741868
- Cdkl5 (cyclin-dependent kinase-like 5): ISO from ClinVar PMID:18414213
- Prrx1 (paired related homeobox 1): ISO from ClinVar PMID:21294718
- Tbck (TBC1 domain containing kinase): ISO from ClinVar PMID:25741868
- Man2b1 (mannosidase, alpha, class 2B, member 1): ISO from ClinVar PMID:25741868
- Fgfr3 (fibroblast growth factor receptor 3): ISO from ClinVar PMID:10053006
- Sox11 (SRY-box transcription factor 11): ISO from ClinVar PMID:25741868
- Dchs1 (dachsous cadherin-related 1): ISO from ClinVar PMID:25741868
- Fgfr1 (Fibroblast growth factor receptor 1): ISO from ClinVar PMID:15605412
- Kras (KRAS proto-oncogene, GTPase): ISO from ClinVar PMID:16474405
- Magel2 (MAGE family member L2): ISO from ClinVar PMID:25473036
- Smad6 (SMAD family member 6): ISO from ClinVar PMID:25741868
- Ago2 (argonaute RISC catalytic component 2): ISO from ClinVar PMID:25741868
- Ski (Ski proto-oncogene): ISO from ClinVar PMID:23023332
- Scn2a (sodium voltage-gated channel alpha subunit 2): ISO from ClinVar PMID:12620097
- Tlk2 (tousled-like kinase 2): ISO from ClinVar PMID:25741868
- Sall1 (spalt-like transcription factor 1): ISO from ClinVar PMID:25741868
- Megf8 (multiple EGF-like-domains 8): ISO from ClinVar PMID:23063620
- Actb (actin, beta): ISO from ClinVar PMID:25741868
- Gli3 (GLI family zinc finger 3): ISO from ClinVar PMID:21326280
- Fgfr2 (fibroblast growth factor receptor 2): ISO from ClinVar PMID:10067911
- Gpc4 (glypican 4): ISO from ClinVar PMID:31292255
- Tfap2b (transcription factor AP-2 beta): ISO from ClinVar PMID:31292255
- Ptch1 (patched 1): ISO from ClinVar PMID:25741868
- Cdk13 (cyclin-dependent kinase 13): ISO from ClinVar PMID:25741868
- Trpm4 (transient receptor potential cation channel, subfamily M, member 4): ISO from ClinVar PMID:21887725
- Cnpy2 (canopy FGF signaling regulator 2): ISO from ClinVar PMID:25741868

Genes annotated directly: ISO from ClinVar (13):
- Cplane1 (ciliogenesis and planar polarity effector complex subunit 1)
- Zfp462 (zinc finger protein 462)
- Csf1r (colony stimulating factor 1 receptor)
- Ppp2r5d (protein phosphatase 2, regulatory subunit B', delta)
- Npr2 (natriuretic peptide receptor 2)
- Med13l (mediator complex subunit 13L)
- Prmt7 (protein arginine methyltransferase 7)
- Trps1 (transcriptional repressor GATA binding 1)
- Stat3 (signal transducer and activator of transcription 3)
- Kmt2c (lysine methyltransferase 2C)
- Adgrv1 (adhesion G protein-coupled receptor V1)
- Nrxn1 (neurexin 1)
- Psmd12 (proteasome 26S subunit, non-ATPase 12)

Disease: Craniosynostosis Syndrome, Autosomal Recessive
Identifier: DOID:9008216
Synonyms: Craniosynostosis Syndrome
Parent terms: is a craniosynostosis; is a Multiple Abnormalities
